Disease: multiple types of congenital heart defects 6
Species: Danio rerio
Database: Alliance of Genome Resources disease annotations
Description: A congenital heart disease that is characterized by a congenital cardiac malformation characterized by atrioventricular concordance and ventriculoarterial discordance and that has material basis in heterozygous mutation in the GDF1 gene on chromosome 19p13.
Identifier: DOID:0060772
Synonyms: CHTD6; congenital heart defects, multiple types, 6; dextro-looped transposition of the great arteries 3; DTGA3
Parent terms: is a autosomal dominant disease; is a dextro-looped transposition of the great arteries; is a Congenital Heart Defects, Multiple Types
Evidence codes: IEA electronic annotation

Associated genes (1):
- gdf3 (growth differentiation factor 3): implicated via orthology, IEA based on GDF1 (Hsa)
